Organism: Homo sapiens
Source: Harmonizome dataset Reactome Pathways 2014
Set type: pathway

Genes (116):
AKT2, ATP6AP1, ATP6V0A1, ATP6V0A2, ATP6V0A4, ATP6V0B, ATP6V0C, ATP6V0D1, ATP6V0D2, ATP6V0E1, ATP6V0E2, ATP6V1A, ATP6V1B1, ATP6V1B2, ATP6V1C1, ATP6V1C2, ATP6V1D, ATP6V1E1, ATP6V1E2, ATP6V1F, ATP6V1G1, ATP6V1G2, ATP6V1G3, ATP6V1H, CAB39,
CAB39L, CDK1, CRK, DOK1, EEF2K, EIF4B, EIF4E, EIF4EBP1, EIF4G1, FGF1, FGF10, FGF16, FGF17, FGF18, FGF19, FGF2, FGF20, FGF22, FGF23, FGF3, FGF4, FGF5, FGF6, FGF7, FGF8,
FGF9, FGFR1, FGFR2, FGFR3, FGFR4, FRS2, GAB1, GRB10, GRB2, HRAS, IL6, IL6R, IL6ST, INS, INSR, IRS1, IRS2, JAK1, JAK2, KL, KLB, KRAS, MAP2K1, MAP2K2, MAPK1,
MAPK3, MLST8, MTOR, NRAS, PDE3B, PDPK1, PIK3C3, PIK3CA, PIK3CB, PIK3R1, PIK3R2, PIK3R4, PPM1A, PRKAA1, PRKAA2, PRKAB1, PRKAB2, PRKAG1, PRKAG2, PRKAG3, PTPN11, RAF1, RHEB, RPS6, RPS6KB1,
RPTOR, SHC1, SHC2, SHC3, SOS1, STK11, STRADA, STRADB, TCIRG1, THEM4, TLR9, TRIB3, TSC1, TSC2, TYK2, YWHAB

Set: Signaling by Insulin receptor
Link: http://www.reactome.org/PathwayBrowser/#/R-HSA-74752
